Organism: Homo sapiens
Source: Enrichr library Rummagene signatures
Set type: gene sets mined from supplementary tables of open-access papers
Resource: https://rummagene.com/

Labelled up (76):
- AKAP5 (A-kinase anchoring protein 5)
- ATAD1 (ATPase family AAA domain containing 1)
- BZW2 (basic leucine zipper and W2 domains 2)
- CAD (carbamoyl-phosphate synthetase 2, aspartate transcarbamylase, and dihydroorotase)
- CHSY1 (chondroitin sulfate synthase 1)
- CLDND1 (claudin domain containing 1)
- COPZ1 (coat protein complex I subunit zeta 1)
- CUL4B (cullin 4B)
- DDX18 (DEAD-box helicase 18)
- DDX47 (DEAD-box helicase 47)
- DESI2 (desumoylating isopeptidase 2)
- DIP2B (DIP2 acetate--CoA ligase B (putative))
- DUOXA2 (dual oxidase maturation factor 2)
- ECD (ecdysoneless cell cycle regulator)
- EEF1G (eukaryotic translation elongation factor 1 gamma)
- EIF3B (eukaryotic translation initiation factor 3 subunit B)
- EIF4E2 (eukaryotic translation initiation factor 4E family member 2)
- FARSB (phenylalanyl-tRNA synthetase subunit beta)
- FKBP14 (FKBP prolyl isomerase 14)
- GPD1L (glycerol-3-phosphate dehydrogenase 1 like)
- H3-3A (H3.3 histone A)
- H3-5 (H3.5 histone)
- KIAA1191 (KIAA1191)
- KLHDC3 (kelch domain containing 3)
- LUZP2 (leucine zipper protein 2)
- MB21D2 (Mab-21 domain containing 2)
- MEP1B (meprin A subunit beta)
- MRPL4 (mitochondrial ribosomal protein L4)
- MRPL9 (mitochondrial ribosomal protein L9)
- MTMR14 (myotubularin related protein 14)
- NANOG (Nanog homeobox)
- NANOGP1 (Nanog homeobox pseudogene 1)
- NANOGP8 (Nanog homeobox retrogene P8)
- P2RY13 (purinergic receptor P2Y13)
- PFDN1 (prefoldin subunit 1)
- PHOSPHO1 (phosphoethanolamine/phosphocholine phosphatase 1)
- PLPBP (pyridoxal phosphate binding protein)
- PMP22 (peripheral myelin protein 22)
- PNLDC1 (PARN like ribonuclease domain containing exonuclease 1)
- POLE4 (DNA polymerase epsilon 4, accessory subunit)
- POLR2G (RNA polymerase II subunit G)
- PSMD9 (proteasome 26S subunit, non-ATPase 9)
- RPL28 (ribosomal protein L28)
- RPL37A (ribosomal protein L37a)
- RPL37AP8 (ribosomal protein L37a pseudogene 8)
- RPL6 (ribosomal protein L6)
- RPL7L1 (ribosomal protein L7 like 1)
- RPS15 (ribosomal protein S15)
- RPS17 (ribosomal protein S17)
- RPS18 (ribosomal protein S18)
- RPS5 (ribosomal protein S5)
- RPS7 (ribosomal protein S7)
- RTF1 (RTF1 homolog, Paf1/RNA polymerase II complex component)
- SALL4 (spalt like transcription factor 4)
- SEPHS1 (selenophosphate synthetase 1)
- SF3B5 (splicing factor 3b subunit 5)
- SLC7A2 (solute carrier family 7 member 2)
- SLC7A6 (solute carrier family 7 member 6)
- SNRPA1 (small nuclear ribonucleoprotein polypeptide A')
- SNRPD2 (small nuclear ribonucleoprotein D2 polypeptide)
- SNRPG (small nuclear ribonucleoprotein polypeptide G)
- SNRPGP15 (small nuclear ribonucleoprotein polypeptide G pseudogene 15)
- SPAG5 (sperm associated antigen 5)
- SRP68 (signal recognition particle 68)
- SS18L2 (SS18 like 2)
- TCHP (trichoplein keratin filament binding)
- TEX11 (testis expressed 11)
- TIMM13 (translocase of inner mitochondrial membrane 13)
- TMA7 (translation machinery associated 7 homolog)
- TMA7B (translation machinery associated 7 homolog B)
- TPM2 (tropomyosin 2)
- TXNIP (thioredoxin interacting protein)
- USP4 (ubiquitin specific peptidase 4)
- VAMP8 (vesicle associated membrane protein 8)
- WDR77 (WD repeat domain 77)
- ZNF407 (zinc finger protein 407)

Set: PMC4162962-12864 2014 6433 MOESM7 ESM.xls-Up-Regulated-Unnamed 1
Study: PMC4162962
